Compound: US9714230, 12
Species: Homo sapiens
Database: Probes & Drugs

Targets (4):
- KDM4A (lysine demethylase 4A): biochemical pActivity 6.26
- KDM5B (lysine demethylase 5B): biochemical pActivity 6.26; cellular pActivity 7.0
- KDM4C (lysine demethylase 4C): biochemical pActivity 6.26; cellular pActivity 7.0
- KDM5A (lysine demethylase 5A): biochemical pActivity 6.26; cellular pActivity 7.0
